# RNF181

Organism: Homo sapiens
Source: miEAA, miRTarBase mature

microRNAs (2):
- hsa-miR-92b-3p
- hsa-miR-877-3p
